Cell type: Granular cells, Brain
Species: Macaca mulatta
Database: singleCellBase
Papers: Single-cell-resolution transcriptome map of Human, chimpanzee, bonobo, and macaque brains
Tissue: Brain

Markers, PMID 32424074 (11):
- A2M (alpha-2-macroglobulin)
- GAD1 (glutamate decarboxylase 1)
- GAD2 (glutamate decarboxylase 2)
- GJA1 (gap junction protein alpha 1)
- MBP (myelin basic protein)
- MOBP (myelin associated oligodendrocyte basic protein)
- NEUROD1 (neuronal differentiation 1)
- PCP4 (Purkinje cell protein 4)
- RELN (reelin)
- SLC17A7 (solute carrier family 17 member 7)
- TIAM1 (TIAM Rac1 associated GEF 1)
